Disease: Beckwith-Wiedemann syndrome due to CDKN1C mutation
Species: Homo sapiens
Database: Orphanet rare diseases and associated genes
Identifier: ORPHA:231120
Parent terms: is a Beckwith-Wiedemann syndrome

Associated genes (1):
- CDKN1C (cyclin dependent kinase inhibitor 1C): disease-causing germline mutation(s) (loss of function), PMID:26077438 PMID:20803657 PMID:20301568
